Pathway: Glucocorticoid effect on target gene expression
Species: Rattus norvegicus
Database: Wikipathways, Enrichment Map gene sets
Identifier: WP1963

Genes (10):
- Anxa1 (annexin A1)
- Fkbp4 (FKBP prolyl isomerase 4)
- Hspa4 (heat shock protein family A (Hsp70) member 4)
- mt-Co2 (cytochrome c oxidase II, mitochondrial)
- Nfkb1 (nuclear factor kappa B subunit 1)
- Nfkbia (NFKB inhibitor alpha)
- Nr3c1 (nuclear receptor subfamily 3, group C, member 1)
- Pla2g4a (phospholipase A2 group 4A)
- Rras (RAS related)
- Tsc22d3 (TSC22 domain family, member 3)
